maturation of SSU-rRNA
Gallus gallus, Gene Ontology annotations

Any process involved in the maturation of a precursor Small SubUnit (SSU) ribosomal RNA (rRNA) molecule into a mature SSU-rRNA molecule.

Identifier: GO:0030490
Synonyms: SSU-rRNA maturation
Parent terms: is a rRNA processing; part of ribosomal small subunit biogenesis
Child terms with annotated genes: maturation of SSU-rRNA from tricistronic rRNA transcript (SSU-rRNA, 5.8S rRNA, LSU-rRNA) (27); rRNA acetylation involved in maturation of SSU-rRNA (1)
Aspect: biological process
Evidence codes: IBA biological aspect of ancestor; IEA electronic annotation; ISS sequence or structural similarity

Genes annotated directly (7):
- DDX52 (DExD-box helicase 52): involved in, IEA
- NOL11 (nucleolar protein 11): involved in, IEA; IBA; ISS
- NOL7 (nucleolar protein 7): involved in, IEA
- RIOK1 (RIO kinase 1): involved in, IBA; IEA
- RIOK2 (RIO kinase 2): involved in, IBA; IEA
- RIOK3 (RIO kinase 3): involved in, IBA; IEA
- UTP4 (UTP4, small subunit processome component): involved in, IEA

Genes annotated directly: involved in, IBA (5):
- NOB1 (NIN1/PSMD8 binding protein 1 homolog)
- NOP14 (NOP14 nucleolar protein)
- LSM6 (LSM6 homolog, U6 small nuclear RNA and mRNA degradation associated)
- SRFBP1 (serum response factor binding protein 1)
- RPS28 (ribosomal protein S28)

Further genes annotated to more specific terms (27):
- AATF (apoptosis antagonizing transcription factor)
- BMS1 (BMS1, ribosome biogenesis factor)
- DCAF13 (DDB1 and CUL4 associated factor 13)
- DHX37 (DEAH-box helicase 37)
- DIEXF (digestive organ expansion factor homolog (zebrafish))
- FCF1 (FCF1 rRNA-processing protein)
- HEATR1 (HEAT repeat containing 1)
- LOC100857859 (uncharacterized LOC100857859)
- NAT10 (N-acetyltransferase 10)
- NOC4L (nucleolar complex associated 4 homolog)
- NOL10 (nucleolar protein 10)
- PDCD11 (programmed cell death 11)
- POP1 (POP1 homolog, ribonuclease P/MRP subunit)
- PWP2 (PWP2 small subunit processome component)
- RPS13 (ribosomal protein S13)
- RPS16 (ribosomal protein S16)
- RPS21 (ribosomal protein S21)
- RRP9 (ribosomal RNA processing 9, U3 small nucleolar RNA binding protein)
- RRS1 (ribosome biogenesis regulator homolog)
- SLX9 (SLX9 ribosome biogenesis factor)
- TBL3 (transducin beta like 3)
- UTP18 (UTP18, small subunit processome component)
- UTP20 (UTP20, small subunit processome component)
- UTP23 (UTP23, small subunit processome component)
- UTP3 (UTP3, small subunit processome component homolog (S. cerevisiae))
- UTP6 (UTP6, small subunit processome component)
- WDR43 (WD repeat domain 43)
